lipodystrophy
Mus musculus, Alliance of Genome Resources disease annotations

A connective tissue disease that is characterized by marked reduction, absence, and/or the redistribution of adipose tissue.

Identifier: DOID:811
Synonyms: lipodystrophies
Parent terms: is a lipid metabolism disorder; is a connective tissue disease; is a Metabolic Skin Diseases
Child terms with annotated genes: proteasome-associated autoinflammatory syndrome (8); complete generalized lipodystrophy (7); partial lipodystrophy (12); mandibuloacral dysplasia type A lipodystrophy (1); mandibuloacral dysplasia type B lipodystrophy (1); lipoatrophic diabetes mellitus (1); Polycystic Lipomembranous Osteodysplasia with Sclerosing Leukoencephaly (1)
Evidence codes: IEA electronic annotation; TAS traceable author statement

Associated genes (11):
- Agpat2 (1-acylglycerol-3-phosphate O-acyltransferase 2): implicated via orthology, IEA based on AGPAT2 (Hsa)
- Atp6v0d1 (ATPase, H+ transporting, lysosomal V0 subunit D1): implicated, TAS (Atp6v0d1<em1Nju>) PMID:38505620
- Bscl2 (BSCL2 lipid droplet biogenesis associated, seipin): implicated via orthology, IEA based on BSCL2 (Hsa), seip-1 (Cel)
- Ccl12 (C-C motif chemokine ligand 12): marker via orthology, IEA based on CCL2 (Hsa)
- Ccl2 (C-C motif chemokine ligand 2): marker via orthology, IEA based on CCL2 (Hsa)
- Ebf1 (early B cell factor 1): implicated, TAS (Ebf1<tm1Rug>) PMID:19130908
- Lmna (lamin A): implicated via orthology, IEA based on LMNA (Hsa)
- Lpin1 (lipin 1): implicated, TAS (Lpin1<fld-2J>) PMID:11138012
- Mipep (mitochondrial intermediate peptidase): implicated, TAS (Mipep<tm1.1Yhig>) PMID:40229443
- Pparg (peroxisome proliferator activated receptor gamma): implicated via orthology, IEA based on PPARG (Hsa)
- Srebf1 (sterol regulatory element binding transcription factor 1): implicated via orthology, IEA based on SREBF1 (Hsa)

Further genes annotated to more specific terms (21):
Adra2a Cav1 Cavin1 Cidec Lipe Lmnb1 Lmnb2 Notch3 Pcyt1a Plaat3 Plin1 Pomp Psmb10 Psmb11 Psmb4 Psmb5 Psmb8 Psmb9 Psmg2 Tyrobp Zmpste24
